Organism: Caenorhabditis elegans
Source: Alliance of Genome Resources disease annotations
Evidence codes: IEA electronic annotation

Associated genes (1):
- T23D8.3 (Protein LTV1 homolog): implicated via orthology, IEA based on LTV1 (Hsa), LTV1 (Sce)

Disease: inflammatory poikiloderma with hair abnormalities and acral keratoses
A skin disease characterized by mottled hyper- and hypopigmentation of the skin, sparse scalp hair and eyelashes, sparse or absent eyebrows, and palmoplantar keratoses that has material basis in homozygous mutation in the LTV1 gene on chromosome 6q24.2.
Identifier: DOID:0070510
Synonyms: IPHAK; LIPHAK; LIPHAK syndrome
Parent terms: is a autosomal recessive disease; is a pigmentation disease; is a palmoplantar keratosis; is a hair disease; is a Skin Abnormalities
